# response to muramyl dipeptide

Organism: Mus musculus
Source: Gene Ontology annotations
Aspect: biological process
Evidence codes: IBA biological aspect of ancestor; IDA direct assay; IEA electronic annotation; IMP mutant phenotype; ISO sequence orthology; ISS sequence or structural similarity

Any process that results in a change in state or activity of an organism (in terms of movement, secretion, enzyme production, gene expression, etc.) as a result of a muramyl dipeptide stimulus. Muramyl dipeptide is derived from peptidoglycan.

Genes annotated directly (13):
- Card9 (caspase recruitment domain family, member 9): acts upstream of or within, IMP (occurs in peritoneal macrophage) PMID:17187069
- Erbin (Erbb2 interacting protein): involved in, ISO
- Inava (innate immunity activator): involved in, ISS; IEA; ISO
- Jag1 (jagged 1): involved in, IDA PMID:21156799
- Mapk14 (mitogen-activated protein kinase 14): acts upstream of or within, IDA (occurs in macrophage) PMID:15692051
- Nagk (N-acetylglucosamine kinase): acts upstream of or within, ISO | involved in, IEA; ISO
- Nfkbia (nuclear factor of kappa light polypeptide gene enhancer in B cells inhibitor, alpha): acts upstream of or within, IDA (occurs in macrophage) PMID:15692051
- Nlrp1a (NLR family, pyrin domain containing 1A): involved in, IDA PMID:18511561
- Nod2 (nucleotide-binding oligomerization domain containing 2): acts upstream of or within, IMP (occurs in macrophage) PMID:14560001; IDA (occurs in macrophage) PMID:15220916; IMP (occurs in macrophage) PMID:15220916; IMP (occurs in macrophage) PMID:15692051 | involved in, IMP PMID:15692052; IMP PMID:25429073; IDA PMID:35420957; ISS; 2 more
- Notch1 (notch 1): involved in, IDA PMID:21156799
- Rela (Rela proto-oncogene, NFKB subunit): acts upstream of or within, IDA (occurs in macrophage) PMID:12527755
- Tnfaip3 (tumor necrosis factor, alpha-induced protein 3): involved in, IMP PMID:18342009
- Zdhhc5 (zinc finger, DHHC domain containing 5): acts upstream of or within, ISO

Further genes annotated to more specific terms (9):
- Arhgef2 (Rho/Rac guanine nucleotide exchange factor 2)
- Chmp5 (charged multivesicular body protein 5)
- Irf5 (interferon regulatory factor 5)
- Ldoc1 (regulator of NFKB signaling)
- Nod1 (nucleotide-binding oligomerization domain containing 1)
- Ptpn22 (protein tyrosine phosphatase, non-receptor type 22 (lymphoid))
- Ripk2 (receptor (TNFRSF)-interacting serine-threonine kinase 2)
- Trim41 (tripartite motif-containing 41)
- Vim (vimentin)

Identifier: GO:0032495
Parent terms: is a response to nitrogen compound; is a response to oxygen-containing compound
Child terms with annotated genes: detection of muramyl dipeptide (1); cellular response to muramyl dipeptide (10)
